Organism: Rattus norvegicus
Source: Alliance of Genome Resources disease annotations
Evidence codes: IEA electronic annotation

Associated genes (1):
- Hyal1 (hyaluronidase 1): implicated via orthology, IEA based on HYAL1 (Hsa), Hyal1 (Mmu)

Disease: mucopolysaccharidosis IX
A mucopolysaccharidosis characterized by a deficiency in hyaluronidase.
Identifier: DOID:0050809
Synonyms: DEFICIENCY OF HYALURONOGLUCOSAMINIDASE; hyaluronidase deficiency; MPS9; MPS IX; mucopolysaccharidosis type IX
Parent terms: is a mucopolysaccharidosis
